Organism: Homo sapiens
Source: Probes & Drugs

Targets (6):
- CSNK1D (casein kinase 1 delta): inhibitor; biochemical pActivity 6.13
- CSNK1E (casein kinase 1 epsilon): inhibitor; biochemical pActivity 5.9
- KDR (kinase insert domain receptor): biochemical pActivity 8.54
- MAPK14 (mitogen-activated protein kinase 14): inhibitor; biochemical pActivity 5.99
- MAPKAPK2 (MAPK activated protein kinase 2): inhibitor; biochemical pActivity 6.16
- TEK (TEK receptor tyrosine kinase): biochemical pActivity 7.75; cellular pActivity 6.77

Compound: GW673715X
